microRNA set: CCL14
Species: Homo sapiens
Database: miEAA, miRTarBase mature

microRNAs (2):
- hsa-miR-335-5p
- hsa-miR-1-3p
